white sponge nevus 1
Homo sapiens, Rat Genome Database disease ontology annotations

A white sponge nevus that has material basis in heterozygous mutation in the keratin-4 gene (KRT4) on chromosome 12q13.

Identifier: DOID:0081287
Synonyms: KRT4-RELATED DISORDER; WSN1
Parent terms: is a white sponge nevus; is a autosomal dominant disease
Evidence codes: IAGP association of genotype and phenotype

Genes annotated directly (1):
- KRT4 (keratin 4): IAGP from ClinVar; IAGP from OMIM; IAGP from ClinVar PMID:25741868; 1 more
